# Uretericbud, Kidney

Organism: Homo sapiens
Source: singleCellBase
Tissue: Kidney

Markers, PMID 30093597 (7):
- CDH16 (cadherin 16)
- ELF3 (E74 like ETS transcription factor 3)
- GATA3 (GATA binding protein 3)
- HNF1B (HNF1 homeobox B)
- POU3F3 (POU class 3 homeobox 3)
- RET (ret proto-oncogene)
- TFCP2L1 (transcription factor CP2 like 1)

Papers: Single-cell transcriptomes from Human kidneys reveal the cellular identity of renal tumors
